Organism: Homo sapiens
Source: Enrichr library Rummagene signatures
Set type: gene sets mined from supplementary tables of open-access papers
Resource: https://rummagene.com/

Labelled up (182):
ABCA1, ABL2, ACVR1, ADAM9, ADAMTS17, ADAMTS9, ALCAM, ALDH7A1, ANKRD28, ANKRD46, ANO10, ANXA1, ANXA2, ANXA2P2, ARHGAP29, ARID5B, ARL4A, ARL4C, ATP2B4, ATXN7L1, B3GALT2, BCAR3, BCAT1, BNIP3L, CACNA2D1,
CALM2, CAP2, CAPZA2, CBLB, CD55, CD83, CDC42EP3, CDH2, CDK5R1, CDK6, CFLAR, CGN, CHST11, CHSY1, CHSY3, CILK1, CLIP1, CNR1, CNST, COL13A1, COL19A1, COL4A1, COLGALT2, CPPED1, CTSC,
CUBN, DAG1, DCLK1, DENND1B, DENND2A, DISC1, DLC1, DTWD1, DUSP6, ERCC6, FAM117B, FAM3C, FLRT3, FLT1, FMNL2, FOXN2, GADD45A, GLS, GTF2H5, HAPSTR1, HDAC9, HEMK2, HIPK2, IGF2BP2, ISL1,
ITGA4, ITGA6, ITGB1, KIF13A, KLF4, LAMC1, LIMA1, LMO7, LOXL2, LRP12, LRRFIP2, LYPD5, MACF1, MAP1B, MAP2, MAP4, MAP4K4, MAPK8, MAPKAPK2, MARCHF3, MARCHF4, MATN2, MBNL2, MEGF10, MEIOB,
MET, MICAL3, MMP8, MYBL1, MYPN, NAV3, NEDD4, NLRP10, NR3C1, NTM, NUP35, OGFRL1, P2RY1, P3H2, PACS1, PAM, PARD3, PARD3B, PBX3, PDGFC, PIK3CA, PLK2, PPFIBP1, PRKCE, PRR16,
PRSS23, PTPRG, PTPRK, PTPRZ1, RAB3B, RALGPS2, RBPJ, RFTN1, RGMB, RIMS2, RNF43, S100A10, SAMD5, SEMA3A, SEMA3C, SEMA3D, SGMS1, SH3RF2, SKIC8, SLC35F5, SLC4A7, SLC8A1, SLITRK6, SNX7, SPAG9,
SPCS3, SPOCK1, SPRY2, SSR3, STARD13, STK3, SUCLG2, SYDE2, SYNE1, SYT1, TAB2, TARS3, TGFA, TGFBR2, TGS1, TMEM47, TMX4, TNC, TRPS1, TSC22D1, TTL, TXNRD1, UAP1, UBAC2, USP6NL,
VGLL3, VTA1, WDFY1, YWHAQ, ZC3H12C, ZFHX4, ZNF608

Gene set: PMC8379183-41467 2021 25326 MOESM7 ESM.xlsx-3 Of 4 C R Peaks RNA Seq UP-Overlay Of Genes With 3 Of 4 C R Peaks And Upregulated In RNA Seq In siSALL4 Over siCtrl
Study: PMC8379183
